# protein import

Organism: Dictyostelium discoideum
Source: Gene Ontology annotations
Aspect: biological process
Evidence codes: IEA electronic annotation

The targeting and directed movement of proteins into a cell or organelle. Not all import involves an initial targeting event.

Genes annotated directly (1):
- DDB_G0291406 (hypothetical protein): involved in, IEA

Identifier: GO:0017038
Synonyms: protein uptake
Parent terms: is a protein transport
